Organism: Xenopus laevis
Source: Gene Ontology annotations
Aspect: molecular function
Evidence codes: IEA electronic annotation

Genes annotated directly (2):
- casd1.L (CAS1 domain containing 1 L homeolog): enables, IEA
- casd1.S (CAS1 domain containing 1 S homeolog): enables, IEA

GO term: N-acetylneuraminate 9-O-acetyltransferase activity
Catalysis of the reaction: CMP-N-acetyl-beta-neuraminate + acetyl-CoA = CMP-N-acetyl-9-O-acetyl-beta-neuraminate + CoA.
Identifier: GO:0047186
Synonyms: N-acetylneuraminate 7-O(or 9-O)-acetyltransferase activity
Parent terms: is a O-acetyltransferase activity
